autoimmune lymphoproliferative syndrome type 3
Xenopus laevis, Alliance of Genome Resources disease annotations

An autoimmune lymphoproliferative syndrome that has material basis in homozygous mutation in the PRKCD gene on chromosome 3p21.

Identifier: DOID:0110119
Synonyms: ALPS3; autoimmune lymphoproliferative syndrome type III; AUTOIMMUNE LYMPHOPROLIFERATIVE SYNDROME, TYPE III CAUSED BY MUTATION IN PRKCD; PRKCD-RELATED CONDITION
Parent terms: is a autosomal recessive disease; is a common variable immunodeficiency; is a autoimmune lymphoproliferative syndrome
Evidence codes: IEA electronic annotation

Associated genes (2):
- prkcd.L (protein kinase C delta L homeolog): implicated via orthology, IEA based on PRKCD (Hsa)
- prkcd.S (protein kinase C delta S homeolog): implicated via orthology, IEA based on PRKCD (Hsa)
